# Leukemia_Whitney09_50genes_51-100DownRegulated

Organism: Homo sapiens
Source: GeneSigDB
Tissue: Leukemia
Study organism: Human
Platform: affy_U133Plus2
Source paper: PMID 18637760, SuppTable41

SuppTable4 Genes 51-100 Down-Regulated in MSCs when Compared to Fibroblasts

Genes (46):
- IFIT2 (interferon induced protein with tetratricopeptide repeats 2)
- RHPN2 (rhophilin Rho GTPase binding protein 2)
- DSG2 (desmoglein 2)
- SLC38A4 (solute carrier family 38 member 4)
- CD55 (CD55 molecule (Cromer blood group))
- HOXA13 (homeobox A13)
- NRK (Nik related kinase)
- MKX (mohawk homeobox)
- PTGS1 (prostaglandin-endoperoxide synthase 1)
- AHNAK2 (AHNAK nucleoprotein 2)
- RP11-760M1.2
- OSR2 (odd-skipped related transciption factor 2)
- ANXA3 (annexin A3)
- SLC38A1 (solute carrier family 38 member 1)
- IFIT1 (interferon induced protein with tetratricopeptide repeats 1)
- PEG10 (paternally expressed 10)
- CELF2 (CUGBP Elav-like family member 2)
- STXBP6 (syntaxin binding protein 6)
- VAT1L (vesicle amine transport 1 like)
- SYNGR2 (synaptogyrin 2)
- RP11-385N17.1
- IGF2BP1 (insulin like growth factor 2 mRNA binding protein 1)
- CADM1 (cell adhesion molecule 1)
- PCLO (piccolo presynaptic cytomatrix protein)
- MME (membrane metalloendopeptidase)
- L1CAM (L1 cell adhesion molecule)
- OXTR (oxytocin receptor)
- RAB38 (RAB38, member RAS oncogene family)
- IRX1 (iroquois homeobox 1)
- LRRN3 (leucine rich repeat neuronal 3)
- PSPH (phosphoserine phosphatase)
- DIO2 (iodothyronine deiodinase 2)
- RP11-357H14.7
- GPRC5A (G protein-coupled receptor class C group 5 member A)
- PCDH10 (protocadherin 10)
- RUNX1T1 (RUNX1 partner transcriptional co-repressor 1)
- TCIM (transcriptional and immune response regulator)
- ZNF521 (zinc finger protein 521)
- COL18A1 (collagen type XVIII alpha 1 chain)
- MXRA5 (matrix remodeling associated 5)
- TFAP2A (transcription factor AP-2 alpha)
- TOR4A (torsin family 4 member A)
- NGF (nerve growth factor)
- SERPINB7 (serpin family B member 7)
- FRAS1 (Fraser extracellular matrix complex subunit 1)
- UCP2 (uncoupling protein 2)
